# L-glutamate dehydrogenase (NAD+) activity

Organism: Nakaseomyces glabratus CBS 138
Source: Gene Ontology annotations
Aspect: molecular function
Evidence codes: IMP mutant phenotype

Catalysis of the reaction: L-glutamate + NAD+ + H2O = 2-oxoglutarate + NH4+ + NADH + H+.

Genes annotated directly (1):
- GDH2 (glutamate dehydrogenase (NAD(+))): enables, IMP PMID:38178569

Identifier: GO:0004352
Parent terms: is a L-glutamate dehydrogenase [NAD(P)+] activity
